Organism: Rattus norvegicus
Source: Rat Genome Database disease ontology annotations
Evidence codes: IDA direct assay; IEP expression pattern; IMP mutant phenotype; ISO sequence orthology

Genes annotated directly (21):
- Arf1 (ARF GTPase 1): treatment, ISO PMID:22570480
- Birc5 (baculoviral IAP repeat-containing 5): IEP PMID:19726343
- Bmi1 (BMI1 proto-oncogene, polycomb ring finger): ISO PMID:19585519
- Cck (cholecystokinin): disease progression, ISO PMID:11185710
- Cd163 (CD163 molecule): ISO PMID:26339412
- Cftr (CF transmembrane conductance regulator): ISO from ClinVar PMID:10376575
- Cx3cl1 (C-X3-C motif chemokine ligand 1): treatment, IMP PMID:22213034
- Dnase1l3 (deoxyribonuclease 1L3): ISO from ClinVar PMID:25741868
- F3 (coagulation factor III, tissue factor): ISO PMID:27923687
- F7 (coagulation factor VII): treatment, ISO PMID:17506000
- Il10 (interleukin 10): ISO PMID:27173345
- Irf9 (interferon regulatory factor 9): IEP PMID:32462510
- Kit (KIT proto-oncogene receptor tyrosine kinase): IEP PMID:23599644
- Lep (leptin): IEP PMID:26634430
- Mir155 (microRNA 155): severity, ISO PMID:29937734; ISO PMID:30497068
- Mtnr1b (melatonin receptor 1B): IMP PMID:12510864
- Reg3a (regenerating islet-derived 3 alpha): severity, IMP PMID:19129610
- Reg3b (regenerating family member 3 beta): severity, IMP PMID:18437087
- Serpina1 (serpin family A member 1): IEP PMID:26634430; ISO PMID:26634430
- Tlr4 (toll-like receptor 4): ISO PMID:18436016
- Trem1 (triggering receptor expressed on myeloid cells 1): ameliorates, IDA PMID:19787284 | severity, ISO PMID:26250893

Shown not to apply (1):
- Il10 : no association, ISO PMID:27173345

Further genes annotated to more specific terms (64):
- Adcyap1 (adenylate cyclase activating polypeptide 1)
- Arg1 (arginase 1)
- Atp2a2 (ATPase sarcoplasmic/endoplasmic reticulum Ca2+ transporting 2)
- Bcl2l1 (Bcl2-like 1)
- Becn1 (beclin 1)
- Btg2 (BTG anti-proliferation factor 2)
- C5 (complement C5)
- C5ar1 (complement C5a receptor 1)
- Calca (calcitonin-related polypeptide alpha)
- Casp3 (caspase 3)
- Ccl2 (C-C motif chemokine ligand 2)
- Cd46 (CD46 molecule)
- Cd59b (CD59b molecule)
- Cdkn1a (cyclin-dependent kinase inhibitor 1A)
- Ctsb (cathepsin B)
- Cxcl1 (C-X-C motif chemokine ligand 1)
- Cxcl2 (C-X-C motif chemokine ligand 2)
- Ednra (endothelin receptor type A)
- Extl3 (exostosin-like glycosyltransferase 3)
- Fas (Fas cell surface death receptor)
- Faslg (Fas ligand)
- Gss (glutathione synthetase)
- Hmgb1 (high mobility group box 1)
- Hspa5 (heat shock protein family A (Hsp70) member 5)
- Icam1 (intercellular adhesion molecule 1)
- Il17a (interleukin 17A)
- Il1b (interleukin 1 beta)
- Il1rn (interleukin 1 receptor antagonist)
- Il4 (interleukin 4)
- Il6 (interleukin 6)
- Jak1 (Janus kinase 1)
- Kmo (kynurenine 3-monooxygenase)
- Kras (KRAS proto-oncogene, GTPase)
- Lamp2 (lysosome associated membrane protein 2)
- Map1lc3a (microtubule-associated protein 1 light chain 3 alpha)
- Mdm2 (MDM2 proto-oncogene)
- Mif (macrophage migration inhibitory factor)
- Mmp2 (matrix metallopeptidase 2)
- Nfkbia (NFKB inhibitor alpha)
- Nos1 (nitric oxide synthase 1)
- Nos2 (nitric oxide synthase 2)
- Parp1 (poly (ADP-ribose) polymerase 1)
- Pdx1 (pancreatic and duodenal homeobox 1)
- Proc (protein C, inactivator of coagulation factors Va and VIIIa)
- Procr (protein C receptor)
- Ptafr (platelet-activating factor receptor)
- Pthlh (parathyroid hormone-like hormone)
- Reg1a (regenerating family member 1 alpha)
- Rela (RELA proto-oncogene, NF-kB subunit)
- Selp (selectin P)
- Serpinc1 (serpin family C member 1)
- Serpine1 (serpin family E member 1)
- Serpinf1 (serpin family F member 1)
- Serpinf2 (serpin family F member 2)
- Serping1 (serpin family G member 1)
- Spink1 (serine peptidase inhibitor, Kazal type 1)
- Tacr1 (tachykinin receptor 1)
- Tbxas1 (thromboxane A synthase 1)
- Tlr2 (toll-like receptor 2)
- Tlr9 (toll-like receptor 9)
- Tnf (tumor necrosis factor)
- Tnfrsf1a (TNF receptor superfamily member 1A)
- Tnfrsf1b (TNF receptor superfamily member 1B)
- Vwf (von Willebrand factor)

Disease: acute pancreatitis
A pancreatitis that is characterized by inflammation of the pancreas over a short period of time and has symptoms of severe abdominal pain, nausea, vomiting, diarrhea, fever, and shock.
Identifier: DOID:2913
Parent terms: is a pancreatitis
Child terms with annotated genes: acute necrotizing pancreatitis (38); Acute Experimental Pancreatitis (34)
